Compound: PD226809
Species: Homo sapiens
Database: Probes & Drugs

Targets (4):
- CAWG_05553: cellular pActivity 5.5
- FTL (ferritin light chain): biochemical pActivity 4.25
- ALDH1A1 (aldehyde dehydrogenase 1 family member A1): biochemical pActivity 5.0
- TGR: biochemical pActivity 4.4
